Compound: progabide
Species: Rattus norvegicus
Database: DrugCentral

Targets (16):
- Gabra1 (gamma-aminobutyric acid type A receptor subunit alpha 1): pKi 4.85; ion channel
- Gabra2 (gamma-aminobutyric acid type A receptor subunit alpha 2): pKi 4.85; ion channel
- Gabra3 (gamma-aminobutyric acid type A receptor subunit alpha 3): pKi 4.85; ion channel
- Gabra4 (gamma-aminobutyric acid type A receptor subunit alpha 4): pKi 4.85; ion channel
- Gabra5 (gamma-aminobutyric acid type A receptor subunit alpha 5): pKi 4.85; ion channel
- Gabra6 (gamma-aminobutyric acid type A receptor subunit alpha6): pKi 4.85; ion channel
- Gabrb1 (gamma-aminobutyric acid type A receptor subunit beta1): pKi 4.85; ion channel
- Gabrb2 (gamma-aminobutyric acid type A receptor subunit beta 2): pKi 4.85; ion channel
- Gabrb3 (gamma-aminobutyric acid type A receptor subunit beta 3): pKi 4.85; ion channel
- Gabrd (gamma-aminobutyric acid type A receptor subunit delta): pKi 4.85; ion channel
- Gabre (gamma-aminobutyric acid type A receptor subunit epsilon): pKi 4.85; ion channel
- Gabrg1 (gamma-aminobutyric acid type A receptor subunit gamma 1): pKi 4.85; ion channel
- Gabrg2 (gamma-aminobutyric acid type A receptor subunit gamma 2): pKi 4.85; ion channel
- Gabrg3 (gamma-aminobutyric acid type A receptor subunit gamma 3): pKi 4.85; ion channel
- Gabrp (gamma-aminobutyric acid type A receptor subunit pi): pKi 4.85; ion channel
- Gabrq (gamma-aminobutyric acid type A receptor subunit theta): pKi 4.85; ion channel
